Organism: Homo sapiens
Source: miEAA, NPInter precursor

microRNAs (2):
hsa-mir-1260b, hsa-mir-1296

microRNA set: FUS
